Organism: Candida albicans SC5314
Source: Candida Genome Database phenotype annotations

Genes whose perturbation gives this phenotype (1):
- CAP1 (DNA-binding transcription factor): null, homozygous diploid, classical genetics, amphotericin B (AMB), acetic acid (AA) and hydrogen peroxide PMID:23517286

Phenotype: chemical compound accumulation: increased (intracellular ROS)
Parent terms: is a chemical compound accumulation: increased
